Relations of Homo sapiens MAGEC1 in curated interaction databases, through Pathway Commons

MAGEC1 interacts with ATP5MG (IntAct/BioGRID/HPRD) [PMID 17137291]; BAG5 (BioGRID) [PMID 32850835]; CTAG1A (IntAct/BioGRID/HPRD) [PMID 17137291]; CTAG1B (IntAct/BioGRID/HPRD) [PMID 17137291]; CUL7 (BioGRID) [PMID 31343991]; ECHDC2 (IntAct/BioGRID/HPRD) [PMID 17137291]; GTF2F1 (IntAct/BioGRID/HPRD) [PMID 17137291]; H2AZ1 (IntAct/BioGRID/HPRD) [PMID 17137291]; LRRC31 (BioGRID) [PMID 33005030]; MRPL19 (IntAct/BioGRID/HPRD) [PMID 17137291]; MYO10 (BioGRID) [PMID 36861887]; PER2 (BioGRID) [PMID 35122331]; ROCK2 (BioGRID/HPRD) [PMID 17137291]; RUSC2 (IntAct/BioGRID/HPRD) [PMID 17137291]; SOX2 (IntAct/BioGRID) [PMID 23667531]; SUV39H1 (IntAct/BioGRID) [PMID 28514442, 33961781]; TRIM67 (BioGRID) [PMID 36215168]; UBE2O (BioGRID) [PMID 34921745].